# heterochromatin (GO:0000792)

Organism: Homo sapiens
Source: miEAA, GO Annotations indirect mature

microRNAs (846):
hsa-miR-30e-5p, hsa-miR-127-5p, hsa-miR-548i, hsa-miR-6825-5p, hsa-miR-202-3p, hsa-miR-874-3p, hsa-miR-6720-3p, hsa-miR-3148, hsa-miR-7160-5p, hsa-miR-3173-5p, hsa-miR-548y, hsa-miR-889-3p, hsa-miR-4685-5p, hsa-miR-3121-3p, hsa-miR-216b-3p, hsa-miR-3163, hsa-miR-6728-3p, hsa-miR-200c-3p, hsa-miR-4719, hsa-miR-320a-3p, hsa-miR-6506-5p, hsa-miR-519c-3p, hsa-miR-3650, hsa-miR-5580-3p, hsa-miR-34c-5p,
hsa-miR-26a-2-3p, hsa-miR-646, hsa-miR-520h, hsa-miR-6838-3p, hsa-miR-3941, hsa-miR-6721-5p, hsa-miR-26a-5p, hsa-miR-199a-3p, hsa-miR-125a-5p, hsa-miR-7976, hsa-miR-5003-5p, hsa-miR-6887-3p, hsa-miR-6779-5p, hsa-miR-1292-5p, hsa-miR-3620-5p, hsa-miR-129-5p, hsa-miR-126-3p, hsa-miR-4794, hsa-miR-6765-5p, hsa-miR-1236-3p, hsa-miR-4728-5p, hsa-let-7c-3p, hsa-miR-16-5p, hsa-miR-3182, hsa-miR-6734-5p,
hsa-miR-6837-5p, hsa-miR-4748, hsa-miR-6840-3p, hsa-miR-3122, hsa-miR-6893-5p, hsa-miR-6746-5p, hsa-miR-92a-1-5p, hsa-miR-335-5p, hsa-miR-32-3p, hsa-miR-3126-3p, hsa-miR-1207-5p, hsa-miR-5703, hsa-miR-4676-5p, hsa-miR-4745-5p, hsa-miR-615-3p, hsa-miR-449b-5p, hsa-miR-3937, hsa-miR-6849-3p, hsa-miR-5010-5p, hsa-miR-5186, hsa-miR-374b-5p, hsa-miR-5196-5p, hsa-miR-3973, hsa-miR-3185, hsa-miR-5011-5p,
hsa-miR-377-5p, hsa-miR-760, hsa-miR-3922-5p, hsa-miR-194-3p, hsa-miR-617, hsa-miR-4514, hsa-miR-6132, hsa-miR-1276, hsa-miR-653-5p, hsa-miR-4509, hsa-miR-520g-3p, hsa-miR-4721, hsa-miR-4436b-3p, hsa-miR-1343-3p, hsa-miR-483-5p, hsa-miR-34a-3p, hsa-miR-19a-5p, hsa-miR-6893-3p, hsa-miR-6728-5p, hsa-miR-3689b-3p, hsa-miR-212-3p, hsa-miR-5093, hsa-miR-3157-3p, hsa-miR-6818-3p, hsa-miR-1200,
hsa-miR-3614-3p, hsa-miR-4269, hsa-miR-3921, hsa-miR-1303, hsa-miR-4524b-5p, hsa-miR-6735-5p, hsa-miR-297, hsa-miR-6851-5p, hsa-miR-1275, hsa-miR-346, hsa-miR-520d-5p, hsa-miR-575, hsa-miR-6126, hsa-miR-548as-3p, hsa-miR-6769a-5p, hsa-miR-4483, hsa-miR-548d-3p, hsa-miR-6732-5p, hsa-miR-2116-3p, hsa-miR-4316, hsa-miR-374b-3p, hsa-miR-7114-3p, hsa-miR-4747-5p, hsa-miR-1290, hsa-miR-499b-3p,
hsa-miR-548av-3p, hsa-miR-122-5p, hsa-miR-4477a, hsa-miR-887-5p, hsa-miR-548ar-3p, hsa-miR-181c-5p, hsa-miR-5193, hsa-miR-2113, hsa-miR-6812-3p, hsa-miR-10b-3p, hsa-miR-329-5p, hsa-miR-4252, hsa-miR-4722-5p, hsa-miR-639, hsa-miR-520c-3p, hsa-miR-9-5p, hsa-miR-324-5p, hsa-miR-6739-5p, hsa-miR-6832-3p, hsa-miR-520a-3p, hsa-miR-1199-5p, hsa-miR-1249-5p, hsa-miR-4711-5p, hsa-miR-802, hsa-miR-5003-3p,
hsa-miR-586, hsa-miR-650, hsa-miR-4433b-5p, hsa-miR-4720-5p, hsa-miR-146b-3p, hsa-miR-6516-5p, hsa-miR-375-3p, hsa-miR-4662a-5p, hsa-miR-3611, hsa-miR-370-3p, hsa-miR-4677-3p, hsa-miR-7111-5p, hsa-miR-4684-5p, hsa-miR-126-5p, hsa-miR-548au-5p, hsa-miR-548t-3p, hsa-miR-4428, hsa-miR-30b-5p, hsa-miR-148b-3p, hsa-miR-548w, hsa-miR-27b-3p, hsa-miR-873-5p, hsa-miR-6852-5p, hsa-miR-2110, hsa-miR-203a-3p,
hsa-miR-7973, hsa-miR-200b-5p, hsa-miR-6715b-3p, hsa-miR-513b-3p, hsa-miR-4524a-5p, hsa-miR-5591-3p, hsa-miR-892c-5p, hsa-miR-4674, hsa-miR-5698, hsa-miR-6783-3p, hsa-miR-29c-3p, hsa-miR-17-5p, hsa-miR-558, hsa-miR-6748-5p, hsa-miR-759, hsa-miR-4310, hsa-miR-6505-5p, hsa-miR-6716-5p, hsa-miR-376a-2-5p, hsa-miR-548d-5p, hsa-miR-6795-3p, hsa-miR-146b-5p, hsa-miR-4723-5p, hsa-miR-181b-5p, hsa-miR-4733-3p,
hsa-miR-5089-5p, hsa-miR-199b-5p, hsa-miR-26a-1-3p, hsa-miR-5697, hsa-miR-1256, hsa-miR-190a-3p, hsa-miR-4468, hsa-miR-4434, hsa-miR-1251-3p, hsa-miR-92a-3p, hsa-miR-5589-5p, hsa-miR-4464, hsa-miR-4432, hsa-miR-5197-3p, hsa-miR-6857-3p, hsa-miR-15a-3p, hsa-miR-4803, hsa-miR-128-3p, hsa-miR-3654, hsa-miR-548c-5p, hsa-miR-590-3p, hsa-miR-548aa, hsa-miR-301b-3p, hsa-miR-509-3p, hsa-miR-1296-5p,
hsa-miR-29b-3p, hsa-miR-196b-3p, hsa-miR-154-5p, hsa-miR-450a-2-3p, hsa-miR-6130, hsa-miR-3689a-3p, hsa-miR-1-3p, hsa-miR-7843-5p, hsa-miR-4478, hsa-miR-8057, hsa-miR-374c-3p, hsa-miR-548at-3p, hsa-miR-2052, hsa-miR-1272, hsa-miR-584-3p, hsa-miR-4666b, hsa-miR-6805-5p, hsa-miR-3167, hsa-miR-4433b-3p, hsa-miR-548aj-5p, hsa-miR-3615, hsa-miR-107, hsa-miR-7850-5p, hsa-let-7d-5p, hsa-miR-4756-5p,
hsa-miR-7856-5p, hsa-miR-4471, hsa-miR-6810-5p, hsa-miR-302c-5p, hsa-miR-302d-5p, hsa-miR-195-5p, hsa-miR-4763-3p, hsa-miR-30a-3p, hsa-miR-543, hsa-miR-26b-5p, hsa-miR-4739, hsa-miR-155-5p, hsa-miR-2114-5p, hsa-miR-3612, hsa-miR-548ae-5p, hsa-miR-6720-5p, hsa-miR-6768-5p, hsa-miR-3202, hsa-miR-6504-3p, hsa-miR-4743-5p, hsa-miR-548b-3p, hsa-miR-3609, hsa-miR-921, hsa-miR-106b-3p, hsa-miR-3614-5p,
hsa-miR-1180-3p, hsa-miR-665, hsa-miR-210-3p, hsa-miR-4301, hsa-let-7i-5p, hsa-miR-6739-3p, hsa-miR-4327, hsa-miR-3064-3p, hsa-miR-10a-5p, hsa-miR-6875-5p, hsa-miR-6799-5p, hsa-miR-4455, hsa-miR-4744, hsa-miR-659-3p, hsa-miR-548ay-3p, hsa-let-7a-5p, hsa-miR-374a-5p, hsa-miR-524-5p, hsa-miR-4465, hsa-miR-423-5p, hsa-miR-5581-3p, hsa-miR-6744-3p, hsa-miR-6512-3p, hsa-miR-548f-5p, hsa-miR-204-5p,
hsa-miR-4742-5p, hsa-miR-3940-5p, hsa-miR-5187-5p, hsa-miR-4646-3p, hsa-miR-4753-5p, hsa-miR-21-5p, hsa-miR-3175, hsa-miR-4659a-3p, hsa-miR-6763-5p, hsa-miR-600, hsa-miR-496, hsa-miR-520e-3p, hsa-miR-146a-3p, hsa-miR-454-3p, hsa-miR-495-3p, hsa-miR-374a-3p, hsa-miR-98-5p, hsa-miR-3136-5p, hsa-miR-8485, hsa-miR-1468-3p, hsa-miR-125b-5p, hsa-miR-125a-3p, hsa-miR-6872-3p, hsa-miR-1305, hsa-miR-370-5p,
hsa-miR-660-5p, hsa-miR-22-3p, hsa-miR-6870-5p, hsa-miR-6771-5p, hsa-miR-302b-5p, hsa-miR-138-5p, hsa-miR-329-3p, hsa-miR-7106-5p, hsa-miR-6751-3p, hsa-miR-6499-3p, hsa-miR-3155a, hsa-miR-3150a-3p, hsa-miR-1286, hsa-miR-193b-3p, hsa-miR-377-3p, hsa-miR-500a-5p, hsa-miR-4733-5p, hsa-miR-3919, hsa-miR-218-5p, hsa-miR-4650-5p, hsa-miR-4525, hsa-miR-593-3p, hsa-miR-4795-3p, hsa-miR-3927-3p, hsa-miR-548ah-5p,
hsa-miR-4439, hsa-miR-943, hsa-miR-30c-2-3p, hsa-miR-6864-5p, hsa-miR-548o-5p, hsa-miR-141-3p, hsa-miR-4489, hsa-miR-449b-3p, hsa-miR-3176, hsa-miR-6792-5p, hsa-miR-6086, hsa-miR-320e, hsa-miR-4646-5p, hsa-miR-6129, hsa-miR-3926, hsa-miR-4786-5p, hsa-miR-6804-5p, hsa-miR-6786-5p, hsa-miR-449a, hsa-miR-124-3p, hsa-miR-4458, hsa-miR-142-5p, hsa-miR-6830-5p, hsa-miR-619-5p, hsa-miR-302e,
hsa-miR-93-5p, hsa-miR-302a-3p, hsa-miR-519b-3p, hsa-miR-3666, hsa-miR-4799-5p, hsa-miR-342-3p, hsa-miR-6796-5p, hsa-miR-548ap-3p, hsa-miR-6781-3p, hsa-miR-4518, hsa-miR-223-3p, hsa-miR-6732-3p, hsa-miR-204-3p, hsa-miR-7156-3p, hsa-miR-30b-3p, hsa-miR-7161-5p, hsa-miR-6780a-5p, hsa-miR-577, hsa-miR-940, hsa-miR-1248, hsa-miR-4799-3p, hsa-miR-623, hsa-miR-935, hsa-miR-548s, hsa-miR-548p,
hsa-miR-1266-5p, hsa-miR-545-3p, hsa-miR-4283, hsa-miR-877-3p, hsa-miR-603, hsa-miR-5586-5p, hsa-miR-22-5p, hsa-miR-7112-3p, hsa-miR-506-5p, hsa-miR-9500, hsa-miR-7109-5p, hsa-miR-432-5p, hsa-miR-548am-5p, hsa-miR-488-3p, hsa-miR-6808-5p, hsa-miR-200a-3p, hsa-miR-4716-3p, hsa-miR-3129-3p, hsa-miR-4635, hsa-miR-302c-3p, hsa-miR-148a-3p, hsa-miR-3160-3p, hsa-miR-490-3p, hsa-miR-4695-5p, hsa-miR-625-5p,
hsa-miR-1250-3p, hsa-miR-934, hsa-miR-4268, hsa-miR-3147, hsa-miR-6745, hsa-miR-520d-3p, hsa-miR-106a-5p, hsa-miR-5694, hsa-miR-15b-5p, hsa-miR-3675-5p, hsa-miR-4516, hsa-miR-20a-5p, hsa-let-7b-5p, hsa-miR-6834-5p, hsa-miR-6811-5p, hsa-miR-21-3p, hsa-miR-5695, hsa-miR-3665, hsa-miR-6756-5p, hsa-miR-548ak, hsa-miR-4472, hsa-miR-1587, hsa-miR-4755-3p, hsa-miR-6165, hsa-miR-30c-5p,
hsa-miR-4650-3p, hsa-miR-361-5p, hsa-miR-3671, hsa-miR-3153, hsa-miR-6511b-5p, hsa-miR-3065-3p, hsa-miR-181a-5p, hsa-miR-6788-5p, hsa-miR-6879-5p, hsa-miR-2355-3p, hsa-miR-607, hsa-miR-942-3p, hsa-miR-570-3p, hsa-miR-182-5p, hsa-miR-513a-5p, hsa-miR-6855-3p, hsa-miR-491-5p, hsa-miR-1293, hsa-miR-548h-3p, hsa-miR-340-5p, hsa-miR-765, hsa-miR-2278, hsa-miR-526b-3p, hsa-miR-372-3p, hsa-miR-7113-5p,
hsa-miR-4481, hsa-miR-8068, hsa-miR-527, hsa-miR-5047, hsa-miR-4530, hsa-miR-4303, hsa-miR-1277-5p, hsa-miR-101-5p, hsa-miR-548g-5p, hsa-miR-23b-3p, hsa-miR-676-5p, hsa-miR-4660, hsa-miR-4267, hsa-miR-552-3p, hsa-miR-1233-3p, hsa-miR-4659b-5p, hsa-miR-16-1-3p, hsa-miR-200a-5p, hsa-miR-15a-5p, hsa-miR-567, hsa-miR-4782-3p, hsa-miR-656-3p, hsa-miR-362-3p, hsa-miR-3622b-5p, hsa-miR-4443,
hsa-miR-5007-5p, hsa-miR-5007-3p, hsa-miR-6127, hsa-miR-27a-3p, hsa-miR-223-5p, hsa-miR-3126-5p, hsa-miR-6895-5p, hsa-miR-6513-5p, hsa-miR-93-3p, hsa-miR-1273h-5p, hsa-miR-6510-5p, hsa-miR-6887-5p, hsa-miR-330-3p, hsa-let-7g-3p, hsa-miR-302a-5p, hsa-miR-6818-5p, hsa-miR-4425, hsa-miR-548a-5p, hsa-miR-2115-3p, hsa-miR-130a-3p, hsa-miR-6831-5p, hsa-miR-1246, hsa-miR-328-5p, hsa-miR-132-3p, hsa-miR-6733-5p,
hsa-miR-18a-3p, hsa-miR-6875-3p, hsa-miR-4696, hsa-miR-4503, hsa-miR-512-3p, hsa-miR-5572, hsa-miR-6501-3p, hsa-miR-548c-3p, hsa-miR-6809-5p, hsa-miR-450a-1-3p, hsa-miR-150-5p, hsa-miR-4282, hsa-miR-6769b-5p, hsa-miR-519d-3p, hsa-miR-4524b-3p, hsa-miR-6856-5p, hsa-miR-4507, hsa-miR-548f-3p, hsa-miR-548bb-5p, hsa-miR-548ab, hsa-miR-130b-3p, hsa-miR-5692a, hsa-miR-331-3p, hsa-miR-548bb-3p, hsa-miR-4659a-5p,
hsa-miR-4692, hsa-miR-4653-5p, hsa-miR-3173-3p, hsa-miR-3155b, hsa-miR-4755-5p, hsa-miR-31-5p, hsa-miR-6826-5p, hsa-miR-6511a-5p, hsa-miR-3121-5p, hsa-miR-4715-3p, hsa-miR-548x-5p, hsa-miR-576-3p, hsa-miR-1301-3p, hsa-miR-4742-3p, hsa-miR-4773, hsa-miR-548at-5p, hsa-miR-4668-3p, hsa-let-7f-5p, hsa-miR-1910-3p, hsa-miR-6783-5p, hsa-miR-4433a-3p, hsa-miR-4317, hsa-miR-4790-3p, hsa-miR-6766-3p, hsa-miR-4665-5p,
hsa-miR-197-3p, hsa-miR-520b-3p, hsa-miR-7-5p, hsa-miR-1252-5p, hsa-miR-485-5p, hsa-miR-6742-3p, hsa-miR-4279, hsa-miR-29a-3p, hsa-miR-149-3p, hsa-miR-199a-5p, hsa-miR-1227-5p, hsa-miR-34a-5p, hsa-miR-5588-3p, hsa-miR-1825, hsa-miR-4260, hsa-miR-6822-3p, hsa-miR-548ac, hsa-miR-4446-5p, hsa-miR-301a-3p, hsa-miR-4731-5p, hsa-miR-4520-3p, hsa-miR-8059, hsa-miR-6500-3p, hsa-miR-4295, hsa-miR-139-3p,
hsa-miR-548ao-3p, hsa-miR-548az-3p, hsa-miR-3140-3p, hsa-miR-939-5p, hsa-miR-4256, hsa-miR-6750-5p, hsa-miR-1297, hsa-miR-508-3p, hsa-miR-3156-3p, hsa-miR-1827, hsa-miR-222-3p, hsa-miR-544b, hsa-miR-7515, hsa-miR-103a-3p, hsa-miR-4735-5p, hsa-miR-6515-3p, hsa-miR-4263, hsa-miR-6778-3p, hsa-miR-30c-1-3p, hsa-miR-5010-3p, hsa-miR-1343-5p, hsa-miR-6884-5p, hsa-miR-106a-3p, hsa-miR-622, hsa-miR-143-5p,
hsa-miR-342-5p, hsa-miR-4487, hsa-miR-4513, hsa-miR-185-3p, hsa-miR-877-5p, hsa-miR-6867-5p, hsa-miR-652-3p, hsa-miR-3689c, hsa-miR-219a-5p, hsa-miR-4776-3p, hsa-miR-6891-5p, hsa-miR-7157-5p, hsa-miR-8064, hsa-miR-20b-5p, hsa-let-7c-5p, hsa-miR-302b-3p, hsa-miR-1226-5p, hsa-miR-100-5p, hsa-miR-208a-5p, hsa-miR-3613-3p, hsa-miR-339-5p, hsa-miR-4445-5p, hsa-miR-6749-3p, hsa-miR-3924, hsa-miR-548e-5p,
hsa-miR-939-3p, hsa-miR-3606-5p, hsa-miR-6815-3p, hsa-miR-20b-3p, hsa-miR-657, hsa-miR-5583-5p, hsa-miR-548aq-5p, hsa-miR-518a-5p, hsa-miR-4766-5p, hsa-miR-1180-5p, hsa-miR-1296-3p, hsa-miR-4313, hsa-miR-3157-5p, hsa-miR-424-5p, hsa-miR-4796-3p, hsa-miR-548aw, hsa-miR-4757-5p, hsa-miR-6839-3p, hsa-miR-942-5p, hsa-miR-6507-3p, hsa-miR-3180-5p, hsa-miR-3922-3p, hsa-miR-30d-5p, hsa-miR-302d-3p, hsa-miR-3929,
hsa-miR-1304-5p, hsa-miR-335-3p, hsa-miR-548ap-5p, hsa-miR-876-5p, hsa-miR-1294, hsa-miR-548u, hsa-miR-425-3p, hsa-miR-7977, hsa-miR-147a, hsa-miR-4768-3p, hsa-miR-3944-5p, hsa-miR-548as-5p, hsa-miR-5688, hsa-miR-656-5p, hsa-miR-5002-5p, hsa-miR-4421, hsa-miR-497-5p, hsa-miR-4474-5p, hsa-miR-4312, hsa-miR-6885-5p, hsa-miR-548ad-5p, hsa-miR-548h-5p, hsa-miR-155-3p, hsa-miR-217-5p, hsa-miR-6766-5p,
hsa-miR-514b-3p, hsa-miR-383-3p, hsa-miR-6758-3p, hsa-miR-6515-5p, hsa-miR-3151-5p, hsa-miR-6826-3p, hsa-miR-4324, hsa-miR-892b, hsa-miR-6895-3p, hsa-miR-17-3p, hsa-miR-583, hsa-miR-2682-3p, hsa-miR-106b-5p, hsa-miR-378a-3p, hsa-miR-6883-5p, hsa-miR-133b, hsa-miR-450b-3p, hsa-miR-548j-5p, hsa-miR-3190-5p, hsa-miR-6736-3p, hsa-miR-6715b-5p, hsa-miR-7851-3p, hsa-miR-6742-5p, hsa-miR-6794-5p, hsa-miR-30a-5p,
hsa-miR-99b-5p, hsa-miR-4779, hsa-miR-1253, hsa-miR-6083, hsa-miR-3913-5p, hsa-miR-216a-5p, hsa-miR-5006-3p, hsa-miR-769-3p, hsa-miR-1288-5p, hsa-miR-10b-5p, hsa-miR-6858-3p, hsa-miR-484, hsa-miR-3908, hsa-miR-1321, hsa-miR-5089-3p, hsa-miR-561-3p, hsa-miR-221-3p, hsa-miR-146a-5p, hsa-miR-6878-3p, hsa-miR-548ar-5p, hsa-miR-19b-1-5p, hsa-miR-5693, hsa-miR-501-5p, hsa-miR-6838-5p, hsa-miR-6797-5p,
hsa-miR-654-3p, hsa-miR-766-3p, hsa-miR-208b-5p, hsa-miR-6795-5p, hsa-miR-548z, hsa-miR-548b-5p, hsa-miR-455-3p, hsa-miR-548au-3p, hsa-miR-338-5p, hsa-miR-6757-3p, hsa-miR-7852-3p, hsa-miR-4632-5p, hsa-miR-192-5p, hsa-miR-7843-3p, hsa-miR-4482-3p, hsa-miR-505-3p, hsa-miR-8083, hsa-miR-629-5p, hsa-miR-6758-5p, hsa-miR-345-5p, hsa-miR-138-2-3p, hsa-miR-3684, hsa-miR-4500, hsa-miR-514a-3p, hsa-miR-373-3p,
hsa-miR-191-5p, hsa-miR-605-3p, hsa-miR-138-1-3p, hsa-miR-338-3p, hsa-miR-3664-3p, hsa-miR-122b-3p, hsa-miR-19b-3p, hsa-miR-511-3p, hsa-miR-4720-3p, hsa-miR-3675-3p, hsa-miR-4447, hsa-miR-19b-2-5p, hsa-miR-6857-5p, hsa-miR-548a-3p, hsa-miR-363-5p, hsa-miR-4649-3p, hsa-miR-5588-5p, hsa-miR-6785-5p, hsa-miR-6836-5p, hsa-miR-744-5p, hsa-miR-6835-3p, hsa-miR-6133, hsa-miR-211-5p, hsa-miR-4519, hsa-miR-372-5p,
hsa-miR-6799-3p, hsa-miR-4638-3p, hsa-miR-548e-3p, hsa-miR-1208, hsa-miR-7151-3p, hsa-miR-31-3p, hsa-miR-6505-3p, hsa-miR-503-5p, hsa-miR-5680, hsa-miR-3162-3p, hsa-miR-3689d, hsa-miR-885-3p, hsa-let-7e-5p, hsa-miR-664a-5p, hsa-miR-671-3p, hsa-miR-7159-3p, hsa-miR-4289, hsa-miR-196a-5p, hsa-miR-6822-5p, hsa-miR-5687, hsa-miR-19a-3p, hsa-miR-3616-3p, hsa-miR-3174, hsa-let-7g-5p, hsa-miR-4659b-3p,
hsa-miR-660-3p, hsa-miR-499a-3p, hsa-miR-519a-3p, hsa-miR-5699-3p, hsa-miR-5683, hsa-miR-5701, hsa-miR-891b, hsa-miR-6771-3p, hsa-miR-4438, hsa-miR-4714-5p, hsa-miR-34b-3p, hsa-miR-186-5p, hsa-miR-4510, hsa-miR-5590-5p, hsa-miR-548ay-5p, hsa-miR-4278, hsa-miR-215-5p, hsa-miR-4679, hsa-miR-27a-5p, hsa-miR-559, hsa-miR-4697-3p
